# EVI1 22308434 ChIP-Seq SKOV3 Human Ovary OvarianCancer

Organism: Homo sapiens
Source: Enrichr library ChEA 2022
Set type: target genes near binding peaks of a transcription factor in ChIP experiments
Resource: https://maayanlab.cloud/chea3/

Genes (1010):
SPRYD7, IFI16, COA4, VIM, CHD9, TXNRD2, MCUB, SSTR5, SMAD6, PNO1, MAFK, AHCYL1, CAGE1, RPS27L, TRMT10C, MTIF2, RTN4, LIMS1, AEBP2, LBX2, RAD54B, SERP1, FLRT3, ZMYM6, KCTD9,
MMADHC, AGO3, CA13, NHERF1, PPP3CA, GSTM2, PHLDA1, TOMM5, KPNA1, OSER1, ZNF669, TRPC6, ARID5B, PREX2, MARS1, ULBP3, RCAN2, RETSAT, TPBG, FHL1, CDHR4, TCTN1, TEX19, TNS2, RBFOX2,
ZEB1, FOS, ZBED5, GALK2, AZI2, HINT3, IL23R, ZNF530, VPS13B, VCL, RNF25, GPR63, KCTD16, POLE4, SREK1IP1, FAIM, RNF220, GSDMD, POLH, SEPTIN11, TAF11, TFEB, FAM151B, ACTBL2, PNISR,
EWSR1, CSTF1, TOR1B, BAK1, FARSB, WASF1, LRAT, MB, CBFA2T2, EPCAM, PHACTR4, OGFR, SRGAP1, ESCO1, KLHL20, RASSF8, TRIM46, POP1, PSMD14, COMMD2, SMARCA2, SPINK13, ARG2, RPS25, ARHGAP18,
ZNF544, NIPA1, PIP4P2, ZBTB10, MAN1B1, SHOC2, GCA, UCHL5, GTF3C2, PHPT1, SERINC1, ERLEC1, SNW1, ZNF426, ZNF217, SCRN3, MPZL2, PSMB4, DNASE2, CDC7, NR4A3, ERAP2, ARFIP1, SPART, PEX2,
SEPTIN9, ZNF20, PRPSAP2, LETMD1, SLC30A5, PALLD, CIB4, LYPD1, RNPEP, SRP68, CHEK1, PCYT1A, ACTR2, AAK1, HLA-DMA, POLK, TEX10, SMIM13, TSGA10, TPM3, ERCC2, LIAS, PYM1, INO80D, TRIM38,
STX3, RABL3, ZNF704, MFAP3L, LGALS8, RPS8, FGD4, PC, PPA2, DCAF13, SPATA7, FAM162A, CUL4B, SYT1, SRP72, DDI2, SLFN5, NUDT17, RAB23, TNFRSF10B, POLR3A, TCHP, UBA1, CHST4, ZNF763,
NUMA1, ZSCAN9, MTO1, DNAJB12, SYTL2, SSBP2, GPX8, YIF1B, EPRS1, ZNF649, TNFRSF10A, RNF207, CEPT1, DCTN4, CD8A, NDUFA1, GSE1, DCTN5, UBOX5, LRSAM1, CDK12, SAFB2, MRPS16, LHX4, ZNF843,
CFAP61, FDXACB1, RPL24, SNU13, KIAA1217, GULP1, NUDT15, DIXDC1, NREP, RNF38, CNOT12, BIRC3, PLK3, ZNF575, SMPDL3A, EFCAB7, NEUROD4, WDR89, RPL7, RPL39, MBNL2, SLFN12, RNFT2, CPSF7, SFPQ,
MXI1, CST6, STX18, ZNF506, ATXN7L3B, GPR39, ZNF793, KAZN, PTGR1, RDH13, CCBE1, NT5E, SPCS3, EID2, UACA, ITGA1, GLRA1, MEIS1, ECHDC2, LRRN4, PPT1, CEP120, SOD3, RAET1L, FIBP,
TMEFF2, PPIL3, ADGRF3, SPATS2L, HSD17B11, TRIM55, S100A13, MGAT5B, ZMPSTE24, PLEKHG4, SPP1, EIF5B, SYNE1, AGA, RPA2, UTP6, PRP4K, MDM2, NOL6, HOXB9, NBR1, CCDC6, WSCD1, SYPL2, WBP1,
RYBP, TULP3, PCDHB12, SEC16A, TXNRD1, DDB2, RPL4, PUS10, ABCB7, ECM1, BCL2L1, PRICKLE2, ADAMTS6, TPD52, KIAA1586, RPL6, MRFAP1, TRIM2, ARL4D, PACSIN2, CLHC1, DHODH, ITGA6, INPP4B, NR1H2,
ZNF254, CYP2J2, GOLPH3, AK9, ZNF846, ADGRL3, TSC22D1, CAPRIN1, ARHGAP24, DBT, PIWIL2, ZNF227, NRG2, TBPL1, CUL2, NANS, THSD4, METAP2, MFSD1, NSG2, PNRC1, CASP3, RAB32, ANKRD17, ATP5ME,
DAAM1, DLX1, GLIPR1, RAB14, TGFBR2, ZNF708, SOX4, IER2, AP2S1, PPM1L, PCDHA1, CCSER1, SPRY2, AHDC1, UPP1, RPL23, SELENOH, TUBB3, RAB12, GOLGB1, PAM, UTS2B, HIF1A, ZNF668, FAM227B,
ANKRD34A, IGF2BP2, KIF18A, IRX3, SERTAD4, MILR1, S100A6, TMEM167A, MEIS2, DNMT1, FGFBP1, CFL2, MRPL1, ZNF257, BCL2L13, BCL9L, UPRT, KPNB1, RND3, PCDHGA10, MFN1, BDNF, SPATA20, MINDY1, MFAP5,
SIRT2, NBL1, SEMA6A, STPG4, DUSP12, CEP63, DEDD2, TNFRSF10D, TBC1D22A, ZSCAN32, RPRD1A, SNRPG, CTDSPL2, HROB, C2CD3, MAPKBP1, ZNF595, CEP295, RPL22L1, TIAM2, ZNF91, TNPO1, FTL, KLHDC7A, PSMB8,
CNST, GUF1, TTC23, USE1, AAAS, BCAR1, INPP1, CNPY3, RASSF6, CASP10, KLC4, IKBKG, TSPAN4, PARPBP, EP300, DCAF5, MFSD11, CREBZF, DCUN1D5, DMXL1, GAS6, TMEM254, COPS2, PPP4R3A, HMGB1,
BAZ2B, IFI6, TEN1, MRPL40, BPNT1, SEPTIN8, COX6C, NEDD4, UFC1, TMBIM1, CRLS1, NKAP, S100A4, GABPB2, EXD1, GRB7, GET1, RAB30, DLG1, BEST3, SLC39A13, RNF41, BBS5, MRPL35, UBL3,
ZNF253, EI24, HES1, RNF6, JADE2, SINHCAF, MYPN, SLC35A4, TSHZ1, SNX15, PLCB1, AIMP1, RBM48, PGLS, SP110, RPS15, PEX6, ABHD4, CD164, APBB2, TRPS1, ESR1, RNF150, TSLIG1, ABCG1,
ABCD4, DHX32, SCN2A, TAMM41, TMEM45A, AP1G1, CCDC9B, SPAG4, ZMYND8, ATG16L1, HSPA9, TDG, IFIT3, ELOVL6, SCNN1D, ACTRT3, SLC35A3, LDHB, RABGGTB, POLG2, DCAF4, RBMS2, AGL, NFE2L2, HMMR,
BCS1L, CIT, NRBP1, PCDHB2, ASAH1, CHD2, PFKP, ATXN10, ZNF675, PHIP, QRSL1, AHNAK2, OCIAD1, OGFOD1, STXBP5, HOXB6, MRPL39, ZNF684, RNF145, CYB5B, ARHGEF10L, HSPA6, NUPR1, OR2S2, TJAP1,
SHISAL1, ZFYVE1, NFKB2, LMBR1L, RCAN1, NUP42, TOGARAM2, CCAR2, WEE1, FBXW11, ZNF626, SCNM1, PTPN11, CREM, PROSER3, ZSCAN16, ACAD10, ZNF607, COMMD7, ZNF491, RGL2, FAM216A, KDM2A, PMFBP1, DBF4B,
DIS3L, ATP23, PARD6A, PRDX6, TRAPPC2B, MYO5B, ZNHIT3, DENND2B, ACOT8, CALHM5, PQBP1, LRRN4CL, PRDM1, MCTP1, IMMP1L, EIF1AD, NFXL1, DDX39B, FAM8A1, ZCCHC8, TFDP2, PRNP, ITGB8, KIF1B, GPR108,
IFRD1, TPP1, SNX5, PRCP, TARS2, KANK2, MAP3K6, ATP2C1, GTSF1L, SLC35F5, MEF2A, LRRC4C, IL20RB, RBM47, DBI, MED24, ZNF284, H4C3, ZNF627, ZKSCAN3, MAX, ITSN1, NPC2, MRRF, ATP6V1D,
RHOBTB1, ZNF3, ZNF490, WDR43, CES3, HRCT1, GEMIN6, PSMC4, SOX5, EMC7, DGLUCY, CD109, H2BC15, ETV3, HEXIM2, TGOLN2, HNRNPA1L2, ARFRP1, JAK2, TTI2, RACK1, RBM45, ARL14, HTRA2, ZC3H4,
UQCC5, RUVBL2, ORC3, RRAGB, APOO, SLC30A7, NR1H3, GGPS1, MMACHC, COL8A1, CCDC3, ZNF223, KANSL3, METTL3, PCDHB6, SCAND3, H4C8, FHL2, TMPRSS3, SPTBN4, TM4SF1, SPATA12, ZNF177, EIF4E, IFT46,
RAB43, TMTC3, RAI14, PFN2, TARS1, METTL16, ACSM3, CSPP1, RRM2B, CIITA, HOPX, NDUFB9, ANKHD1-EIF4EBP3, CENPT, CUEDC1, DNAH12, RUBCN, ZNF260, AKR1C3, LONP2, CIP2A, SAP30, MDC1, LHX1, CENPL,
PMAIP1, RPS24, TMEM106C, SPRED2, NRP2, PTPDC1, GABPA, MED18, USF2, NCEH1, HTR3D, SLC35E3, PDCD10, CYP4F11, SEM1, SPHK2, SMARCA5, SLC16A5, GLIS3, CHSY3, RPL31, ABLIM1, TMEM62, FANCM, SLC35A2,
DLX2, HAUS1, DUSP19, TMEM59, AMIGO2, GPRC5C, AGGF1, RPL7L1, PDE11A, PLEKHA7, PDE12, ZNF823, SLFN11, MAN2A1, PAX8, ME1, PYCR2, RPL36, CAPG, ANKRD46, PSMB2, PKP3, ACVR1, TAF2, ING1,
P2RY6, FAM13A, BICD1, CNIH4, WDR12, MAGOH, OSGIN2, TMEM123, CA11, KRT8, SSH2, SLC38A6, ERI1, ERBB3, ZNF682, GDF15, KLK12, NR2F2, PMM1, CDK15, NCALD, CDK5RAP2, ABRACL, ASCC3, ZSCAN31,
DSCAML1, TBC1D5, KLF7, POLR1C, NAGLU, PGAP2, AP1S3, PODNL1, ACIN1, AGBL2, LAMTOR1, STX16, DDIT3, PRAME, MCF2L2, ERCC6L2, BMPR2, TCF19, IFT56, GMPR2, ZNF233, YIPF6, ZNF407, ZNF35, KLF17,
TXNL1, OAZ3, LAMA3, ACSL3, WDR74, H2AC20, CC2D2A, NRDC, EDN1, DGUOK, ASCC1, DXO, SMCR8, IST1, EPS8L2, COQ4, ROBO1, TMEM126A, TP53RK, COX6B1, DPYSL2, DNAH6, SCPEP1, RIF1, GPANK1,
RTN4R, AARSD1, HSPA4, RASAL2, DDX60, SLC2A11, JMJD1C, POLD4, PTPA, ALCAM, DNA2, PBLD, STARD3, LUC7L, OSBPL11, MCU, SCGB1D2, IRF7, RAD17, NEDD9, COQ10A, PFKFB3, DECR1, DDO, BORCS8-MEF2B,
TNRC6B, ATP5MC3, CASP8, TAFA2, ASAP3, PDP1, SLC16A3, SUPT4H1, ATP6V0A1, NSUN6, ABHD18, CCDC40, LYPD5, SLC9B2, TM2D1, HPS5, F2RL2, CLK1, ZNF44, TP53BP1, MECOM, CAPN14, MED1, STK16, CFLAR,
SLC37A1, ACBD6, TRIM5, HPSE, CHP1, RAB4B, BAIAP2L2, IL1R2, RREB1, AKT1S1, UBR7, ARAP2, DDX21, NSMCE1, PSMB1, FAM111A, ACBD5, TMEM135, UQCC1, PDE4DIP, MOB3B, GRN, RPL3, MC1R, ERCC3,
LDLR, PLCXD2, NEK7, PHYH, MED12L, PLOD2, CCDC39, GBF1, SPIDR, SUGP1, LRIG2, RAB11FIP5, RFFL, GPR161, MTFR1, CUL7, KARS1, NCOA4, MEIS3, GCNT3, ZNF234, THAP10, RPSA2, STAT6, TMEM116,
DNAAF2, FAM217B, BLOC1S6, CARD14, SHISA5, PPP1R3B, PLGRKT, ALDH2, GPBP1, FNTB, MRPS22, SERPINI1, UBA5, GNAI2, HMGN2, CASP7, NPLOC4, TP53I3, COQ10B, TBC1D19, SATB2, DAB2, NDFIP2, NUP155, DGCR6,
ATP6AP2, TUBD1, TMEM72, H4C5, IFITM2, BMP1, HMGN4, RAP2C, TRIB1, RAB26, P4HTM, TBC1D15, INTS9, UNC5C, MRPS30, MKS1, TSNAXIP1, TCP11L1, DUSP14, CAPRIN2, ARHGAP22, BICRA, MVP, MTMR6, ZMYM3,
KDM4C, PPCS, SMAD7, CENPN, ZNF474, SLC49A3, ANG, KCNMA1, MRC2, COX7B2, HMOX2, HLA-DMB, CNGA4, ITGAV, ATP6V1B2, STARD10, MTFR1L, S100A16, NABP1, UQCRQ, MLH1, PLPP6, ZNF81, GPALPP1, RPL17,
WDPCP, RPL32, XBP1, TRAFD1, TMEM154, BAG3, PLEC, MORF4L2, GPR137, EPG5, UBE2I, LEO1, SLC41A3, IKZF2, STK17B, TFCP2, TRMT13, CCL28, HNRNPA1, RNF125, SNRPC, ACHE, NDUFAF1, SRSF8, SAMD15,
IFT74, PROCR, PLAU, ADGRG1, NEDD4L, MXD1, LTA4H, CAAP1, EXOSC6, NDUFS5

Study: PMID:22308434
